Gene list: hsa-miR-4698
Species: Homo sapiens
Database: Harmonizome dataset TargetScan Predicted Conserved microRNA Targets
Link: http://www.targetscan.org/cgi-bin/targetscan/vert_70/targetscan.cgi?mirg=hsa-miR-4698
Set type: microRNA
Association: target gene-microRNA associations predicted using conserved miRNA seed sequences
Measurement: association by computational motif search

Genes (1145):
TC2N, NRIP1, NIPBL, UBQLN2, PLXNC1, XPC, G0S2, LMNB2, DTWD1, PISD, AOC3, NDUFAF5, HMBOX1, EYA2, FAT4, TSHZ1, RASSF2, SAXO6, C1orf21, TUT7, PIGA, KLF13, PCDHB10, TIFA, GCA,
FMO3, MRTFB, RAG2, PHACTR3, SLC25A31, FANCM, KBTBD7, MAP3K20, SNX30, MEN1, MECOM, HTR2C, GRIA3, FAM120A, USP30, MYCN, XPO7, PRDX3, ADAMTS19, CEP97, ZNF554, PTGER2, AMD1, FBLN5, NOL4,
LEPR, HMGCR, PRPF39, CLEC10A, ZNF76, LY6G6C, PCNX1, NOTCH3, ACTR3B, KCTD16, DNAAF10, PDAP1, CNTLN, DSCC1, MPV17L, GRK5, CLIC4, SPTBN1, REV3L, RORA, NAP1L2, PTPN9, ADRA1D, BICRAL, SNAI1,
ENC1, WWC3, ACTR3, SLC25A20, ARHGEF12, PLEKHG7, GDNF, NETO1, CPNE4, CTBS, U2AF2, PPP2R5C, VIT, FAM43A, MEDAG, CNOT3, CNOT1, PRR7, PRKRIP1, SEPHS1, MEGF10, CD28, GARRE1, GOLGB1, CENPBD1P,
RAB22A, ZNHIT6, PRUNE1, FZD4, KCNJ12, IGDCC3, GRIK3, SLIT1, DNAJA2, CYRIB, WSB1, TPM4, ZNF106, LUC7L3, PACS1, BORCS7, EXO1, RAB9B, SLC26A9, TNRC6C, ZZZ3, LRP1B, ERRFI1, NFATC3, ID3,
SAMD12, RAI14, MTF1, SEC62, ACACA, HERC4, MTPN, DENND1B, EMP2, KCNMA1, KDM7A, CERS6, KLHL27, ABHD17C, FRS3, GSK3B, ZNF319, TOP2B, DCLRE1B, LUZP6, PBX3, JCHAIN, TRAM2, MFAP4, DUSP14,
PDLIM5, PPP1R9A, LMAN1, DOP1B, DTL, ZSWIM4, ACTA1, ZNF22, BDP1, ATP2B4, FRMD4A, KCND2, CCDC178, LIN7C, LRRN3, POLR3F, MIA2, QSOX2, SAMTOR, CCSAP, APPL1, CATSPERT, CDK5R1, INTS6, CACNA1B,
CMYA5, IQCK, C6orf62, TXLNG, OR51E1, OTUD1, RCAN1, PTPN11, IQCJ-SCHIP1, SCHIP1, ANKS1B, FAM76B, CBLL1, KBTBD8, CTTNBP2NL, OLFML3, BANK1, PRR5L, MEIOC, JMJD1C, GPD2, MAP3K2, RYR2, YY1, CPSF4,
KCNIP4, FABP3, PAX6, RAP2C, HTR5A, CUL4A, ZCCHC8, ZBTB11, PTPDC1, RNLS, SECISBP2L, DEK, MYLIP, BNIP3L, SPTLC2, TTC33, SLC25A27, AXIN2, ZFX, ELMOD2, VEGFA, RNF39, IKZF4, EPC2, SON,
LMAN2, GOLGA4, XRN1, PABPC4, PABPC5, NLK, SYNPR, JADE1, DIP2A, ALG6, GLDC, TEAD1, BAG4, PARD3B, GPR179, APPBP2, NOVA2, TCFL5, MID1, ALS2, CCDC148, G3BP2, GRHL3, SOX21, ARHGAP19,
DLGAP2, TMEM255A, ASXL2, RBM22, SUPT4H1, ANP32B, TRERF1, SLC2A10, SPON1, IRS2, PATJ, SNAP25, NOL8, ATF7IP2, ORC4, DIAPH2, NFYB, KIAA1217, UBE2G1, KLF4, NAALADL2, NAV2, TAF5, PSMA5, CENPK,
UBE2B, SMURF1, SGTB, CSNK1D, ATP1B4, ZCCHC2, CADPS, ANKHD1, METTL4, CASZ1, CADM1, ADGRL3, TPD52L3, KRIT1, USP19, SKAP2, ACVR2B, KCNH8, ST18, CILK1, DSCAM, SP3, CRYL1, MARCHF7, SPOPL,
SKIDA1, GOLGA2, FOXQ1, TIPE3, SF3A1, TMOD3, SLC38A2, YBX3, MACF1, BUB3, HSPA13, SRRM2, RREB1, YAF2, UBE2D3, BCKDK, NHS, SHISA6, RASSF8, RPS6KA3, TPM3, RHPN2, PLPP3, SCOC, CELF1,
KLF12, CDK2, ST3GAL6, SEPTIN11, ARHGAP15, DDX3Y, ELOVL7, PDE4D, NFKB1, ZNF148, NEK7, PURA, KCTD8, NPR3, CAP2, CPSF2, MDFIC, PSIP1, VSTM2B, CX3CL1, FBXL2, ST13, ME1, MED13L, PAPOLB,
NR1D2, CRNKL1, USP15, MAB21L1, GLOD4, ADCY7, DAZAP2, HOXD10, LCOR, OLFM3, MTSS2, ERBB4, RUNX2, LIN28B, DIP2B, ARCN1, ATF6B, PATL1, DST, JAK2, YTHDF2, CNOT6L, WNK1, MYT1L, AP2M1,
TVP23B, ZNF512B, RNF144A, TOR1AIP2, TAF11, PLEKHA8, RIPPLY3, CYP26B1, SERPINA5, GABRB3, IGFBP5, DNAJB14, KIF26A, SMOX, MYCL, CORIN, CSNK2A1, CACYBP, SINHCAF, ST3GAL3, C21orf91, PPP3CB, SLC37A1, KRAS, CERS5,
RSBN1, RASGEF1A, JPH1, PTPN5, RPRD2, C1orf174, ANK2, ARHGEF26, RNF7, ADH1B, HEXIM1, MEF2C, RGS7BP, LIX1, ORC5, WIPF1, DDX3X, CYB5D2, BCL11A, LNPK, PRKAR2B, FZD10, PCDH10, KCNT2, ZFP14,
BCLAF3, NPHS1, ABL1, BRWD3, TM9SF3, SIPA1L3, ZMYND11, IREB2, FOXO1, C5orf15, ETS1, GORASP2, EFS, BMP1, UVRAG, GLRA3, KMT2C, SAP30L, RNF169, TBX15, FOXA1, SOX9, MAL2, ZMAT3, CACNA1G,
NCOA7, MAP4, RICTOR, CALHM1, HTR2A, POU3F1, F13A1, PPARGC1B, FA2H, RBBP5, ALKBH5, KIF5C, USP45, SYNCRIP, DLX2, SLC31A1, MAPK1IP1L, ANKRD66, FIGNL2, KIAA1549, TMCC3, CDH8, PUM1, PGM2L1, TENM1,
ARHGAP39, REPS2, TMEM245, PPARGC1A, RNF14, TBL1XR1, MOB3B, CCN1, HSPA2, BEND6, ITGA6, KLHL15, FBXO45, EMP1, PLGRKT, KLF3, GNG4, GALNT11, UBR1, UBR5, USH2A, SETD5, PBX1, ANKRD11, ARRDC3,
HP1BP3, TEF, ARK2C, ZBTB46, SRSF2, ELAVL1, KAT6A, ASRGL1, TAF9B, ZC3H18, ZNF654, STARD4, SGIP1, BTF3L4, IKZF1, COX18, CYLD, ZBTB43, AASDHPPT, KDM1A, DENND10, HNMT, ZCCHC14, RFLNB, CNKSR3,
HS3ST1, SLTM, FZD5, CDH2, ADCYAP1, ERP44, STAM, SLC60A1, EDRF1, KCNQ5, MCFD2, SIRPA, ARHGEF6, FUT8, CDC42SE2, A1CF, HMGB1, SPIN1, HIC1, TTLL5, C9orf72, HAUS6, ZNF746, PTP4A1, STX1A,
TTC28, FXR1, SALL1, SLC13A1, EBF3, SMYD1, FUT9, FGF19, COMMD3-BMI1, BMP4, CCDC85A, RAB1A, COL1A1, SMARCA5, BMI1, SLC12A2, PHF3, TMBIM6, SERPINB13, MAP3K12, TM7SF3, FOXP1, ARFGEF3, IGF2BP2, PRDM2,
UTP15, BCL9L, UBE4B, CPEB2, TPCN1, MIDEAS, EREG, IRF2BP2, TMX1, CRELD2, PSEN1, TMEM167A, CCNYL1, MYO1D, RASSF3, HERPUD2, CACNA1D, QKI, CXXC1, SAP18, NRN1, PRKN, TBL1X, IL7, ORC6,
SORBS1, ZFYVE21, COPS2, ADNP2, MACO1, SUN1, CECR2, SMAD4, HECTD4, SLC30A5, EML4, WDTC1, NAA25, MED23, VPS36, NUMB, PFKFB3, TP53INP1, NPTX1, CMTR2, SFMBT1, TRAFD1, FLT3, IL15RA, KDM4A,
LOC728392, CEP85, ASXL1, NSD2, SNAPC1, STUM, EEA1, SYF2, GRM5, KANSL1, IER5, AKAP12, RRN3, TENT2, MBD2, POLR2A, SLC71A2, GOPC, GOLIM4, BCAT2, SPRY4, SEPTIN2, ZZEF1, FHIP2A, UBAP1,
UBXN7, GPBP1L1, ENTPD4, DMD, GALNT7, ACVR1C, SLCO3A1, CXADR, POLR3G, LEPROT, TGFA, ARL4C, ZNF469, ZNF507, PCSK6, CHIC1, ARIH1, AP1S3, BRAP, MYRIP, TSSK2, VAMP3, MLLT10, TLE4, CUL5,
KCNAB1, OTP, KBTBD2, HNRNPC, CITED2, FOXO3, TENM3, CDC73, NMNAT2, ZBTB38, ADAMTS5, ZNF281, WDR35, MBD6, SPRTN, HCFC1, USF3, CCAR2, BMP2, NR3C2, ZC3H11A, GAS7, PI4K2B, CYB5D1, SPPL3,
ITGA5, FGF5, STX3, PRTG, ZNF710, PCYOX1, SEC63, KRR1, RNF121, ISL2, ELMOD1, INTS2, TERF1, SMS, FBXW2, MLEC, SLC30A4, MZT1, PITPNM3, TSGA10, USP24, PARP8, GRID1, ASB11, UBL3,
PSD3, LURAP1L, ANKS1A, ABCB5, HNRNPU, KCNH5, PLEKHH2, PPP1R12A, KCNK10, NEUROG2, SLC25A42, RAB1B, PDIA6, BMF, BRCC3, CEP85L, TFAP4, SLC6A14, SCD, KCTD3, TOMM20, CELF2, PDE1B, FKBP7, GLG1,
TMEM65, SV2A, RANBP10, TENM4, UBE2N, OSGIN2, TMEM38B, UBE2E2, FKBP4, CRTAP, KCNN3, TMEM108, ONECUT2, PRP4K, MON2, BACH1, ELK1, FBXW8, LCORL, ARHGAP35, OSBPL3, E2F1, SLC9A4, GPR88, RHO,
TOB1, LUC7L2, TANGO6, EPAS1, GGACT, LSM8, LMOD1, PLS3, TET1, NOVA1, MCOLN3, TESMIN, KIAA0232, MYT1, IGF1R, PROM1, KAT6B, SHQ1, ALX4, ARX, ANKRD33B, PDE4DIP, TMEM236, HNRNPF, B4GALT3,
NCAM1, CBL, PSMF1, EIF1AX, TRA2B, MARCHF6, PEX3, ARID4B, HNRNPA2B1, ARL8A, CREG1, MKRN3, GFPT1, SH3KBP1, UBTF, SKP1, PRPF40A, GMNC, LCLAT1, BAZ1B, ATG2B, KDSR, RIMS1, KIAA1191, TACC1,
SENP1, CD274, RAB11A, OTUD4, LINC01600, ADNP, KIF1B, SMCO1, CDK12, FOXJ3, JKAMP, CPSF6, LRCH2, ARID2, RBM47, DENND11, KLHL5, ATG14, FMO2, RBL1, NFIX, ADAM17, KCNJ5-AS1, NADK2, USP6NL,
RCHY1, RALGPS1, PDIK1L, GOLM1, SPRYD7, BCL2L11, NLGN1, TWSG1, CAMTA1, SLC10A7, DTNA, DOCK4, MICAL3, RBMS2, EEF1A1, ATRX, SYTL5, EVI5L, KIF14, SCAMP1, DIP2C, ZNRF2, MARCHF1, RAB18, MPRIP,
BHLHE41, PTPN21, UTRN, PARP11, OSBPL9, ENAH, TVP23C, PPM1K, PELI2, SYP, NAPEPLD, DCC, SCN9A, EXTL2, CD302, DZIP3, LY75-CD302, RER1, ZNF831, SNRPD3, VAPB, LIN54, ZNF618, RPP30, SRF,
AAK1, HS2ST1, YIPF6, FAM20B, CSNK1A1, PXN, IFT57, PRKAA1, GPR26, ITPR3, SERINC5, DTWD2, FAM110C, IVD, MOSPD2, ZC3H6, GPBP1, SCN3A, CASK, NEDD4L, JAM3, STAG2, SET, SNX4, DUSP16,
ATP13A3, ATAD2B, EXD2, MYADML2, HAPSTR1, LMLN, USP13, SYT4, SRSF12, CEP350, ANK3, LARP4, GABPA, ARSJ, MICOS10, ENPP1, RBBP4, ABCB10, SCAI, NOTCH2NLA, AKAP19, EPM2AIP1, RGS5, WNT7B, LMTK2,
MAFB, STK38, CACNA1C, TCF7L2, SOX11, CELF4, MBNL1, ELAVL2, ZC3H12B, ZDHHC20, ZXDB, MMP24, ZSWIM6, FAM53A, FGF9, DCP1A, ATXN7L1, SLC35A5, SATB1, MAP3K13, TMTC3, SERTAD2, NXPE3, SLF2, IMPG2,
FAM13A, MOB4, LIMCH1, HSPE1-MOB4, STK38L, ZFTA, CCDC88A, NECTIN1, ATP9A, ZNF280C, ZBTB18, PPP1CB, FAM217B, UTP14C, SLAIN2, CHL1, FGD4, SYT11, JADE2, NFIA, AMER1, GATAD1, MME, UBR7, UBE2W,
KMT2D, SORL1, CADM2, FZD7, TAF5L, MED1, SYNJ1, PLCL1, MCTP2, GATAD2B, ANKRD40, TMC7, STX7, MEGF9, SRSF1, GSE1, PTPN14, DDHD1, PAG1, NKD1, CDK19, SNTB2, CRTC1, OPN5, FKBP5,
SCUBE3, CAMK2D, ERC2, SHE, ASPH, DNAJC6, PPM1E, PPM1A, PARVA, ANKRD50, CTBP2, MED12L, CALN1, DCTN4, EIF4E3, HYCC2, SUB1, FREM2, FAM124A, CPEB4, LPCAT2, TLK1, ERMP1, SEMA6D, C1orf52,
FOXN2, CCSER2, L2HGDH, TRAF6, FYTTD1, ZBTB21, CPEB3, PDK3, PCDH19, SSPN, TRPS1, SLC7A1, AGPS, FOXP2, CPD, SSH1, VANGL2, CDK6, ZCCHC24, FAXC, MGA, ZC3H12C, HELZ, CSRNP3, NFAT5,
MBNL3, SYNGAP1, DCX, TNKS, EEIG2, ADARB2, ACAP2, LPP, KATNAL1, RAB14, ATP2B1, KY, TMEM64, HOOK3, NUFIP2, TSHZ2, RPS6KA6, ATXN3, CCNT2, TLCD4, SSR1, TLL1, XIAP, TCF4, SOX6,
GNAI3, NFIB, ANTXR2, ZNF704, SHB, TNRC6B, KDM5A, TRIQK, TANC2, ANKRD28, USP46, OTULIN, VHL, OTUD7B, PIP4K2B, TMEM132E-DT, CA12, ANKRD12, PHF21A, ROBO2, CPNE3, GDA, SLC48A1, KPNA4, ABHD2,
TNFSF15, PPP2R2C, CALU, RIMS4, HIC2, CREB1, PARM1, NR2C2, MIB1, CREBZF, ATP2B2, PEG10, INSR, GRIP2, MRO, MDM4, FMN1, TENT5A, PRICKLE2, SH3TC2
